microRNA set: KIDINS220
Species: Homo sapiens
Database: miEAA, NPInter mature

microRNAs (68):
hsa-miR-3144-3p, hsa-miR-15a-3p, hsa-miR-939-5p, hsa-miR-548g-3p, hsa-miR-186-3p, hsa-miR-127-3p, hsa-miR-495-3p, hsa-miR-200a-3p, hsa-miR-524-3p, hsa-miR-205-3p, hsa-miR-1262, hsa-miR-340-3p, hsa-miR-138-2-3p, hsa-miR-3129-5p, hsa-miR-568, hsa-miR-514a-3p, hsa-miR-16-1-3p, hsa-miR-513b-5p, hsa-miR-4271, hsa-miR-142-3p, hsa-miR-3198, hsa-miR-141-3p, hsa-miR-545-3p, hsa-miR-107, hsa-miR-509-3-5p,
hsa-miR-513a-3p, hsa-miR-606, hsa-miR-4259, hsa-miR-921, hsa-miR-103a-2-5p, hsa-miR-570-3p, hsa-miR-603, hsa-miR-3179, hsa-miR-4270, hsa-miR-628-3p, hsa-miR-1268a, hsa-miR-199a-3p, hsa-miR-2115-3p, hsa-miR-325, hsa-miR-3202, hsa-miR-140-3p, hsa-miR-148b-3p, hsa-miR-3146, hsa-miR-505-3p, hsa-miR-432-3p, hsa-miR-424-3p, hsa-miR-144-3p, hsa-miR-4309, hsa-miR-497-3p, hsa-miR-548m,
hsa-miR-1237-3p, hsa-miR-3174, hsa-miR-520d-3p, hsa-miR-548p, hsa-miR-493-3p, hsa-miR-146a-3p, hsa-miR-802, hsa-miR-574-3p, hsa-miR-3134, hsa-miR-15b-3p, hsa-miR-509-3p, hsa-miR-449c-3p, hsa-miR-199b-3p, hsa-miR-324-3p, hsa-miR-4291, hsa-miR-593-3p, hsa-miR-195-3p, hsa-miR-576-3p
